# monilethrix

Organism: Homo sapiens
Source: DISEASES (Jensen lab), knowledge channel; confidence from 1 to 5

A hair disease that is characterized by short, easily broken hair that results in alopecia and has material basis in mutations in genes for type II hair cortex keratins.

Genes annotated directly: confidence 5, MedlinePlus (4):
- KRT86 (keratin 86)
- KRT83 (keratin 83)
- DSG4 (desmoglein 4)
- KRT81 (keratin 81)

Identifier: DOID:0050472
Synonyms: MNLIX; nodose hair
Parent terms: is a autosomal dominant disease; is a hair disease; is a Genetic Skin Diseases; is a Multiple Abnormalities
